GO term: NAD+-protein-tyrosine ADP-ribosyltransferase activity
Species: Bos taurus
Database: Gene Ontology annotations
Description: Catalysis of the reaction: L-tyrosyl-[protein] + NAD+ = H+ + nicotinamide + O-(ADP-D-ribosyl)-L-tyrosyl-[protein].
Identifier: GO:0140808
Parent terms: is a NAD+-protein mono-ADP-ribosyltransferase activity
Aspect: molecular function
Evidence codes: IEA electronic annotation; ISS sequence or structural similarity

Genes annotated directly (1):
- PARP1 (poly(ADP-ribose) polymerase 1): enables, ISS; IEA
